Organism: Homo sapiens
Source: Alliance of Genome Resources disease annotations
Evidence codes: IAGP association of genotype and phenotype

Associated genes (1):
- PAX6 (paired box 6): implicated, IAGP

Disease: bilateral optic nerve hypoplasia
An optic nerve disease characterized by isolated optic nerve hypoplasia or aplasia that has material basis in heterozygous mutation in the PAX6 gene on chromosome 11p13.
Identifier: DOID:0111531
Synonyms: familial bilateral optic nerve hypoplasia; ISOLATED OPTIC NERVE HYPOPLASIA; isolated optic nerve hypoplasia/aplasia; ONH
Parent terms: is a autosomal dominant disease; is a septooptic dysplasia; is a optic nerve disease
